# birc5

Organism: Homo sapiens
Source: Harmonizome dataset GeneRIF Biological Term Annotations
Set type: biological term
Association: gene-biological term associations from literature-supported statements describing functions of genes
Measurement: association by literature curation

baculoviral IAP repeat containing 5. This gene is a member of the inhibitor of apoptosis (IAP) gene family, which encode negative regulatory proteins that prevent apoptotic cell death. IAP family members usually contain multiple baculovirus IAP repeat (BIR) domains, but this gene encodes proteins with only a single BIR domain. The encoded proteins also lack a C-terminus RING finger domain. Gene expression is high during fetal development and in most tumors, yet low in adult tissues. Alternatively spliced transcript variants encoding distinct isoforms have been found for this gene. [provided by RefSeq, Jun 2011] (NCBI Entrez Gene Database, 332)

Genes (20):
- TCF7L2 (transcription factor 7 like 2)
- GJA1 (gap junction protein alpha 1)
- BIRC5 (baculoviral IAP repeat containing 5)
- NAIP (NLR family apoptosis inhibitory protein)
- REG4 (regenerating family member 4)
- ZEB1 (zinc finger E-box binding homeobox 1)
- ROBO1 (roundabout guidance receptor 1)
- RARB (retinoic acid receptor beta)
- MIR218-1 (microRNA 218-1)
- CASP3 (caspase 3)
- MIR221 (microRNA 221)
- SP1 (Sp1 transcription factor)
- HSPA5 (heat shock protein family A (Hsp70) member 5)
- LASP1 (LIM and SH3 protein 1)
- NEIL2 (nei like DNA glycosylase 2)
- HOXA1 (homeobox A1)
- MIR335 (microRNA 335)
- PIN1 (peptidylprolyl cis/trans isomerase, NIMA-interacting 1)
- MIR218-2 (microRNA 218-2)
- POU5F1 (POU class 5 homeobox 1)
